Relations of Homo sapiens ST6GAL1 in MSigDB transcription factor motif sets, through Pathway Commons

ST6GAL1 has its expression controlled by FOXO4; HIF1A; LEF1; MYC; MYCN; PAX2.